GO term: histone demethylase activity
Species: Aspergillus nidulans FGSC A4
Database: Gene Ontology annotations
Description: Catalysis of the removal of a methyl group from a histone.
Identifier: GO:0032452
Parent terms: is a protein demethylase activity; is a histone modifying activity
Child terms with annotated genes: histone H3 demethylase activity (5)
Aspect: molecular function
Evidence codes: IBA biological aspect of ancestor

Genes annotated directly (1):
- jhd1: enables, IBA

Further genes annotated to more specific terms (4):
aof2, ANIA_01060, ANIA_08211, ANIA_05025
